# spore germination

Organism: Aspergillus nidulans FGSC A4
Source: Gene Ontology annotations
Aspect: biological process
Evidence codes: IGI genetic interaction; IMP mutant phenotype

The physiological and developmental changes that occur in a spore following release from dormancy up to the earliest signs of growth (e.g. emergence from a spore wall).

Genes annotated directly (14):
- cyaA: acts upstream of or within, IMP PMID:12046590
- pkaA: acts upstream of or within, IGI with AspGD:ASPL0000107928 PMID:21210869 | acts upstream of positive effect, IMP PMID:12046590
- ANIA_07619 (protein calA): acts upstream of or within, IMP PMID:17703972
- camA: acts upstream of or within, IMP PMID:1584213
- flbC (protein flbC): acts upstream of or within, IMP PMID:20624219
- prt1: acts upstream of or within, IMP PMID:10835388
- artA (14-3-3 family protein artA): acts upstream of or within, IMP PMID:12023078
- ganB: acts upstream of or within, IMP PMID:15280244; IMP PMID:15944355
- rasA (Ras family GTPase rasA): acts upstream of or within, IMP PMID:10835388; IMP PMID:8035812
- ANIA_10353 (putative serine--tRNA ligase DIA4): acts upstream of or within, IMP PMID:10835388
- ANIA_07030 (phosphatidylinositol-3-phosphate-binding protein BEM1): acts upstream of or within, IMP PMID:15588991
- ANIA_05666 (mitogen-activated serine/threonine-protein kinase mpkA): acts upstream of or within, IMP PMID:10220889
- AN6010: acts upstream of or within, IMP PMID:10835388
- ANIA_08800 (cysteine--tRNA ligase): acts upstream of or within, IMP PMID:10835388

Identifier: GO:0009847
Parent terms: is a cellular developmental process
